Kinase: RPS6KA2 (ribosomal protein S6 kinase A2)
Species: Homo sapiens
Database: KEA3, STRING.bind library
Content: physical partners from STRING

Interacting proteins (20):
AP2S1 AP2A2 SHANK1 AP2M1 CLTA CLTC MAPK3 MAGI1 CDC34 L1CAM AP2A1 SH3GL2 RPS6KA3 PLK2 MAPK1 YBX1 PLK3 RPS6KA1 AP2B1 FBXO15
